Organism: Bos taurus
Source: Gene Ontology annotations
Aspect: molecular function
Evidence codes: IBA biological aspect of ancestor; IDA direct assay; IEA electronic annotation

Genes annotated directly (1):
- MMAB (metabolism of cobalamin associated B): enables, IDA PMID:12514191; IEA; IBA

GO term: corrinoid adenosyltransferase activity
Catalysis of the reaction: 2 ATP + 2 corrinoid + reduced [electron-transfer flavoprotein] = 2 adenosylcorrinoid + 3 H+ + oxidized [electron-transfer flavoprotein] + 2 triphosphate. The corrinoid can be cob(II)yrinate a,c diamide, cob(II)inamide or cob(II)alamin.
Identifier: GO:0008817
Parent terms: is a transferase activity, transferring alkyl or aryl (other than methyl) groups
